Gene set: Varicose veins
Species: Homo sapiens
Database: Enrichr library PheWeb 2019
Set type: genes mapped to variants associated with a trait
Resource: http://pheweb.sph.umich.edu/

Genes (12):
ADAM18 COL27A1 FAXC FGFR3 GSN LYPLAL1 MAG MSH6 NFIX RORB SPRY4 TRIML1
